Organism: Homo sapiens
Source: Harmonizome dataset HMDB Metabolites of Enzymes
Set type: metabolite
Association: protein-metabolite associations by manual literature curation
Measurement: association by literature curation

Genes (34):
LPL APOA1 PNLIPRP1 DGAT2 CD36 LIPA CPT2 MOGAT2 LIPF MGLL DGAT1 APOA4 PLB1 SLC27A1 CEL CETP PNLIP APOA5 LIPE CPT1A APOC3 PNLIPRP2 MOGAT1 PNPLA4 LIPC
PNPLA3 P4HB LIPG CES1 MOGAT3 APOE CPT1B MTTP APOB

Gene list: TG(20:3(5Z,8Z,11Z)/16:1(9Z)/24:1(15Z))
Link: http://www.hmdb.ca/metabolites/HMDB51015
